Organism: Canis lupus familiaris
Source: Gene Ontology annotations
Aspect: biological process
Evidence codes: IBA biological aspect of ancestor; IEA electronic annotation

Genes annotated directly (3):
- TMEM119 (transmembrane protein 119): involved in, IBA; IEA
- GDF10 (growth differentiation factor 10): involved in, IBA; IEA
- ATRAID (all-trans retinoic acid induced differentiation factor): involved in, IBA; IEA

Genes annotated directly: involved in, IEA (30):
- TP63 (tumor protein p63)
- LTF (lactotransferrin)
- SUCO (SUN domain containing ossification factor)
- CCN4 (cellular communication network factor 4)
- LRP3 (LDL receptor related protein 3)
- FZD1 (frizzled class receptor 1)
- ILK (integrin linked kinase)
- FFAR4 (free fatty acid receptor 4)
- FBN2 (fibrillin 2)
- BMPR1A (bone morphogenetic protein receptor type 1A)
- WWTR1 (WW domain containing transcription regulator 1)
- BMP7 (bone morphogenetic protein 7)
- PRKD1 (protein kinase D1)
- BMPR2 (bone morphogenetic protein receptor type 2)
- BMP4 (bone morphogenetic protein 4)
- DNAI3 (dynein axonemal intermediate chain 3)
- OXTR (oxytocin receptor)
- FERMT2 (FERM domain containing kindlin 2)
- SCUBE3 (signal peptide, CUB domain and EGF like domain containing 3)
- CCN1 (cellular communication network factor 1)
- FBXO5 (F-box protein 5)
- RUNX2 (RUNX family transcription factor 2)
- SOX11 (SRY-box transcription factor 11)
- CNR2 (cannabinoid receptor 2)
- ZHX3 (zinc fingers and homeoboxes 3)
- ACVR1 (activin A receptor type 1)
- DDR2 (discoidin domain receptor tyrosine kinase 2)
- SMAD5 (SMAD family member 5)
- YAP1 (Yes1 associated transcriptional regulator)
- LRP5 (LDL receptor related protein 5)

GO term: positive regulation of osteoblast differentiation
Any process that activates or increases the frequency, rate or extent of osteoblast differentiation.
Identifier: GO:0045669
Synonyms: up regulation of osteoblast differentiation; up-regulation of osteoblast differentiation; upregulation of osteoblast differentiation
Parent terms: is a positive regulation of cell differentiation; is a regulation of osteoblast differentiation
Regulates: positively regulates osteoblast differentiation
